# Salla disease

Organism: Homo sapiens
Source: Enrichr library Rare Diseases AutoRIF ARCHS4 Predictions
Set type: genes associated with a disease
Resource: https://amp.pharm.mssm.edu/geneshot/

Genes (200):
A1CF, A2M, ABCD1, ABHD12, ACAA1, ACOX2, ACP2, ACP5, ADAP2, AGT, ALB, ALDH4A1, AMBP, AMPD3, ANG, AOX1, APLP2, APOA2, APOA5, APOC1, APOC2, APOC4-APOC2, APOE, APOH, ARHGEF10L,
ASAH1, ASGR1, ASGR2, ATP6AP1, BCAP31, C1QA, C1QC, C2, C3, C3AR1, C4A, C8A, CAPG, CCR1, CCR5, CCRL2, CD14, CD163, CD302, CD4, CD63, CD68, CD84, CEBPB, CFB,
CFI, CMKLR1, CPB2, CREG1, CRYL1, CSF1R, CST3, CTSA, CTSB, CTSD, CTSH, CTSL, CTSZ, CXCL16, CYBB, CYP27A1, EMILIN2, EPHX1, F11, F2, F5, F7, FAM20C, FBP1, FCER1G,
FCGRT, FGA, FGB, FGL1, FLVCR2, FMO5, FOLR2, FPR3, FTCD, FTH1, FTL, FUCA1, GAA, GJB1, GM2A, GNS, GPNMB, GPR84, GPX1, GRINA, GRN, GSTO1, HEXA, HEXB, HGD,
HMOX1, HNF4A, HNMT, HPN, HPR, HPX, HSD3B7, ICAM1, IFI30, IFNGR2, IL13RA1, ITIH1, ITIH2, ITIH3, KCNQ1, LACC1, LAMP1, LGALS9, LGMN, LHFPL2, LILRB4, LILRB5, MAFB, MAN2B1, MAT1A,
MERTK, MGAT1, MLXIPL, MMP19, MMP9, MS4A4A, MS4A7, MSR1, MST1, MST1P2, NAGLU, NINJ1, NPC2, NPL, NR1H3, NUCB1, ORM2, OSCAR, OSGIN1, PAH, PILRA, PKD2L1, PLA2G7, PLAUR, PLD3,
PLEKHO2, PLG, POR, PROC, PRODH2, PSAP, RAB20, RAB5C, RAB7B, RASSF4, RNASE1, RP11-295K3.1, SCPEP1, SDS, SELENOP, SERPINA1, SERPINA5, SERPIND1, SERPINF2, SIGLEC1, SIGLEC9, SIRPA, SLAMF8, SLC15A3, SLC37A2,
SLC38A3, SLC49A3, SLC7A7, SLCO2B1, SMLR1, SNTB1, SPHK1, SQOR, SQSTM1, STAB1, TF, TGOLN2, TMBIM1, TMEM127, TMEM51, TMT1A, TNFSF13, TNS3, TOM1, TPP1, TREM2, TYROBP, UGT2B10, VSIG4, VTN
